GO term: quercetin catabolic process
Species: Rattus norvegicus
Database: Gene Ontology annotations
Description: The chemical reactions and pathways resulting in the breakdown of quercetin.
Identifier: GO:1901733
Synonyms: quercetin breakdown; quercetin catabolism; quercetin degradation
Parent terms: is a flavonoid catabolic process; is a flavone metabolic process
Aspect: biological process
Evidence codes: ISO sequence orthology; ISS sequence or structural similarity

Genes annotated directly (1):
- Lct (lactase): involved in, ISS; ISO
